Organism: Homo sapiens
Source: DisGeNET, all sources
Class: Finding

Score 0.1 to 0.3 (6):
COL17A1, NFIX, DCHS1, RIN2, TMEM231, FAT4

Disease: Irregular dentition
UMLS: C1856765
